Set: embryonic body morphogenesis (GO:0010172)
Species: Caenorhabditis elegans
Database: WormEnrichr library Coexpression Predicted GO Biological Process 2018
Set type: genes predicted for the term from their co-expression with genes already linked to it

Genes (200):
elt-1, rhgf-2, smp-1, ten-1, daf-19, cwn-2, tol-1, casc-3, C17H11.6, dep-1, hsp-3, lrch-1, kpc-1, nhr-25, clec-78, sqt-3, dpy-22, aat-3, crb-1, lin-17, F47G4.4, hmp-1, ceh-27, ptrn-1, sdc-3,
F14B4.1, dgn-1, spc-1, mbk-2, sor-1, toca-1, sam-10, mel-11, Y67D8C.9, sec-16A.2, bet-1, pqn-80, egl-46, eya-1, ceh-44, egl-30, col-99, crt-1, twk-11, dpy-27, tln-1, mig-10, epc-1, hlb-1, shn-1,
unc-40, sup-37, vav-1, zfp-1, unc-34, lam-1, klp-20, ceh-32, git-1, gldi-4, ina-1, ceh-20, hmr-1, ceh-48, atg-2, wnk-1, lin-59, sdn-1, unc-33, rho-1, dcp-66, daf-1, ldb-1, epg-7, myrf-2,
let-19, mig-15, apa-2, cht-1, ajm-1, pbrm-1, unc-6, ptp-3, grdn-1, set-26, fmi-1, lin-66, lrp-2, ssl-1, vab-1, lgl-1, ebax-1, jac-1, cbp-1, tsp-21, cst-1, nsy-1, ttx-1, sma-1, let-418,
kal-1, syg-1, gex-2, unc-70, chd-3, let-413, unc-44, alg-1, cnt-2, madd-2, col-121, tam-1, dlg-1, epi-1, sax-3, rpm-1, gck-4, nurf-1, daf-3, nsy-4, nono-1, R09E10.5, csk-1, B0198.3, plx-2,
alg-2, hst-3.2, swsn-1, slo-1, vab-3, zoo-1, lin-10, dsh-1, egl-27, nab-1, ftt-2, src-1, ain-2, gap-2, pros-1, magi-1, elks-1, apb-1, pkn-1, cdc-25.2, col-76, lrk-1, unc-84, cwn-1, mig-13,
dpy-14, apl-1, ced-11, zfh-2, cam-1, cdh-3, zag-1, jmjd-3.1, pdi-2, cdh-4, mec-8, unc-112, coh-1, vab-10, unc-73, unc-130, sup-26, efn-4, ceh-6, set-16, hbl-1, lit-1, mig-6, plx-1, syg-2,
cls-3, ddr-1, spat-3, dys-1, pop-1, let-526, dpy-17, ccep-290, afd-1, frm-2, syd-2, pat-3, atf-2, vab-23, pha-4, lam-2, aqp-2, gei-4, sup-12, exc-4, sma-9, klc-2, mab-20, unc-5, cfz-2
